bile duct cancer
Homo sapiens, Harmonizome dataset DISEASES Text-mining Gene-Disease Association Evidence Scores

A biliary tract cancer that is located_in the bile duct. (Human Disease Ontology, DOID_4606)

Set type: disease
Association: gene-disease associations from automated text-mining of biomedical literature
Measurement: association by text-mining

Genes (461):
KRT7, AFP, PPFIBP2, MUC1, KRT20, MUC2, KRT19, MUC5B, TP53, KRAS, NRAS, HRAS, ALPG, ALPP, ALPL, S100P, CLTC, GPC3, CDH1, SHC3, PTPRE, PTGS2, MUC6, AKT1, EGFR,
CDX2, ERBB2, CCND1, MET, PROM1, ROS1, BTC, SMUG1, ANXA8L1, ASPH, ALB, MUC4, IDH1, MMP7, IL6, MMP9, BAX, S100A4, GOPC, PCNA, GGT2P, KRT8, OSBPL7, IDH2, PGRMC1,
VEGFC, CDKN2A, NCAM1, CASP3, BICC1, MBD2, SPATA20, GOT1, SHC2, FBN2, STAT3, TFF1, CDH2, SMAD4, GOT2, TDRD5, SHTN1, DCAF12, BIRC5, TMC5, METAP2, EPCAM, GGT1, NR1H4, PTEN,
ZNF135, CTSL, TMEM11, F2, CTSF, SDCBP2, FSCN1, ZSCAN18, RASSF1, MMP2, GLIPR2, CD24, NEK2, EBAG9, SLC29A1, SAV1, ANXA8, MTOR, NOTCH1, FSCN3, BMI1, EZH2, RECK, HDGF, BLVRB,
TOB2, MDM2, RNF17, TFF2, CYP1A2, FSCN2, VEGFA, HOXB7, AHR, TNFSF10, OSBPL8, ABCB4, RPSA, BCL2L1, INTS9, PCCA, CALM3, CALM2, DNAH1, CALM1, ASXL1, NEK8, SFN, ABCC3, NAE1,
FAR2, MIR21, SYP, CD44, DPYD, COX6CP4, SLC22A1, RNGTT, RASGEF1A, CCT6A, OSBP2, RHOC, CDKN1B, GNAT3, TYMS, PDCD4, CD34, MSLN, ABCC2, SMYD3, L1CAM, CLEC3A, CLEC2B, MLH1, OGG1,
RABGAP1L, TYMP, FASLG, BUD23, CTNNB1, PBK, PIK3CA, XIAP, MARCKS, ABCB1, CLEC10A, CES1, RUNX3, FXYD6, TNC, OPCML, WNT2, LGALS1, NPY1R, CLDN4, LGALS3, PRKAR2B, AMBRA1, CYP1A1, AQP1,
ERBIN, UBE2M, LAPTM4B, CDH17, BCL2, GNAS, NTM, RAC1, ABCG2, TDRD1, CHGA, SPRR2A, TACC3, CXXC1, NAT1, CCNB1, ERRFI1, WNT3, ANXA5, TGFBR2, MUC7, DAPK1, CEACAM6, KIF18A, IL12A,
CIP2A, AHCYL1, PER1, H3-7, RPLP2, MAP3K2, ABCB11, UBA3, H3-3A, H3-3B, SLC7A6, FHIT, ST3GAL4, MT1M, TWIST1, TSPAN2, MGAT4B, GSTO1, RAD51AP1, PSMD10, MIR95, HGF, TIMP2, S1PR2, CCK,
CASP8, ABCC1, PRKAR1A, AKAP3, PTHLH, VHL, HPCAL1, EIF2AK3, IGF2, CXCL3, ITIH1, EIF3A, UPRT, RAC3, GLI1, SLC7A5, MIR221, FHL1, NEUROG1, FGFR4, SEC23A, PARP1, WTAP, TGFB1, PDGFD,
TFF3, ANXA10, FGGY, CDAN1, ZHX2, MGAT4A, CCL15, CHST4, CKAP4, CAPG, LOXL2, SLC38A1, ORM2, FUT3, CHFR, YAP1, TNF, CXCL12, PSMC6, PGAM1, TERT, IRX6, SFRP1, AGR3, MUTYH,
KRT9, MTNR1A, CDK6, COPS5, TNFRSF10A, MDK, SUZ12, F2RL1, SCTR, TEP1, MUC16, GSTA3, GOLM1, GSTA2, GSTA4, HIF1A, MAPK13, MIR146A, FKBP9, GSTA1, GRN, ENPP3, FKBP7, CASP4, PER3,
HOXA1, NOTCH2, ANXA4, IL2, VSIG4, FKBP3, NOTCH2NLA, OVGP1, TSPAN1, MAPK3, RRM1, SCG3, PTER, DCK, FGFR2, MIB1, LYVE1, EIF4E, ABCC11, PER2, HOXA2, MAL2, EREG, FKBP6, SPP1,
ST3GAL3, OSBP, LIPA, PTGES, ABCG8, CFLAR, ANXA2, KLB, DNMT1, TTR, PLAU, KRT17, USP14, ANXA1, MTA1, IRX3, ITGA2, ZEB1, CDKN1A, CASP9, ENO1, CLDN10, SLC5A7, SLC5A5, CXCR4,
MUC13, CDK4, KIF2C, NUDT1, GPR55, RAB11A, MKI67, MSH2, HPGD, NKX2-1, PXN, GPRC5A, CEACAM8, CKS2, CKS1B, EPS8, JUN, EFNB2, SMO, SCRT1, EIF4EBP1, SDC1, ELOB, GPR17, TARP,
PDLIM7, MTSS1, LHB, SALL4, PLK3, CEACAM1, ARID1A, ROBO2, MAP3K8, WWOX, S100A6, MGAT3, MGAT5, DCT, KRT5, ST6GAL1, ACTA1, CYP4V2, MIXL1, PLAAT4, TBX1, RB1, HCCS, PTH, GSTO2,
IGF1R, CDO1, TNFRSF9, DLK1, NTHL1, FOXP3, PEBP1, ENO2, CHRM3, TCF4, RCC1, CALB2, MARS1, NCOA1, FXYD3, HMGA1, UGT2B11, SLC43A2, MAGEA3, CLDN18, BMX, CDKN1C, RPS6KB2, ETS1, CXCL5,
UGT2B4, FABP5, RERE, CA10, HOMER1, ANKK1, RGMB, COX5A, TRIM37, BGN, KIT, TPH1, CAPNS1, MIR214, MPIG6B, PCYT1A, CDKN2B, MIR22, TYRO3, SDHB, ROBO1, CEACAM5, ERCC1, NGF, EHF,
FAXDC2, PTK7, IVL, LAMC2, CLDN11, CAV1, CD151, ERBB3, DEFB1, IGF2BP3, RNF43
